Organism: Mus musculus
Source: Gene Ontology annotations
Aspect: molecular function
Evidence codes: ISO sequence orthology

Genes annotated directly (2):
- Il2 (interleukin 2): enables, ISO
- Grk2 (G protein-coupled receptor kinase 2): enables, ISO

GO term: kappa-type opioid receptor binding
Binding to a kappa-type opioid receptor.
Identifier: GO:0031851
Parent terms: is a opioid receptor binding
